GO term: intein-mediated protein splicing
Species: Bos taurus
Database: Gene Ontology annotations
Description: The removal of an internal amino acid sequence (an intein) from a protein during protein maturation; the excision of inteins is precise and the N- and C-terminal exteins are joined by a normal peptide bond. Protein splicing involves 4 nucleophilic displacements by the 3 conserved splice junction residues.
Identifier: GO:0016539
Parent terms: is a protein splicing
Aspect: biological process
Evidence codes: IEA electronic annotation

Genes annotated directly (3):
- DHH (desert hedgehog signaling molecule): involved in, IEA
- IHH (Indian hedgehog signaling molecule): involved in, IEA
- SHH (sonic hedgehog signaling molecule): involved in, IEA
